Disease: age related macular degeneration 8
Species: Homo sapiens
Database: GenCC gene-disease validity submissions
Identifier: MONDO:0013416

Genes (1):
- ART4 (ADP-ribosyltransferase 4 (inactive) (Dombrock blood group)): moderate (autosomal recessive, PanelApp Australia) PMID:33206405 PMID:33675039
